Organism: Homo sapiens
Source: Orphanet rare diseases and associated genes

Associated genes (1):
- CIAO1 (cytosolic iron-sulfur assembly component 1): disease-causing germline mutation(s), PMID:38950322

Disease: Progressive muscle weakness-respiratory insufficiency-learning difficulty syndrome
Identifier: ORPHA:727296
Parent terms: is a Disorder of iron metabolism and transport; is a Genetic skeletal muscle disease
